GO term: negative regulation of necroptotic process
Species: Canis lupus familiaris
Database: Gene Ontology annotations
Description: Any process that decreases the rate, frequency or extent of a necroptotic process, a necrotic cell death process that results from the activation of endogenous cellular processes, such as signaling involving death domain receptors or Toll-like receptors.
Identifier: GO:0060546
Parent terms: is a regulation of necroptotic process; is a negative regulation of programmed necrotic cell death
Regulates: negatively regulates necroptotic process
Aspect: biological process
Evidence codes: IBA biological aspect of ancestor; IEA electronic annotation; IMP mutant phenotype

Genes annotated directly (3):
- ARHGEF2 (Rho/Rac guanine nucleotide exchange factor 2): involved in, IMP PMID:22711822
- BIRC2 (baculoviral IAP repeat containing 2): involved in, IBA; IEA
- BIRC3 (baculoviral IAP repeat containing 3): involved in, IBA; IEA

Genes annotated directly: involved in, IEA (5):
- CASP8 (caspase 8)
- CAV1 (caveolin 1)
- MUTYH (mutY DNA glycosylase)
- PELI1 (pellino E3 ubiquitin protein ligase 1)
- SLC25A4 (solute carrier family 25 member 4)
